Organism: Homo sapiens
Source: ChEA3 tissue library, upper GI
Content: genes co-expressed with the factor in samples of this tissue

Co-expressed genes (300):
RANGAP1, GAPDHP63, LY6E, RCC2, LAMA5, KRT74, GEMIN8P4, FOXN1, RP5-961K14.1, SSTR5, OR7C2, SLC25A5P5, C1QL4, EN1, COL17A1, HNRNPCL1, DEFB126, HOXC13, MTX1LP, NLRP14, HMX1, HOXD12, LMNB1, FOXM1, ABHD17AP4,
OTP, RP11-252O18.3, NEK2P4, PRPF19, RP11-83M16.4, CRISP1, RPS17P14, ALPP, HOXD11, WNT3A, HMGA1P8, CDC25B, MCM2, PAX7, KRT9, MCM4, SLC9A3P2, LRTM2, KCNJ5-AS1, PKM, EGFR, AC000081.2, LHX3, TIGD3, AC018641.7,
RP11-407N8.4, ANKRD34C, RPN2, PDLIM1, XRCC6P2, HOXD9, RP11-35D5.4, RP11-5P18.10, TLX1, DUSP5P1, RP11-262H14.5, VAX2, TUBB4B, RANP1, FDPSP3, NXF3, SUMF2, ANKRD30BP1, ALG1L6P, SCD, PPIAP9, CSE1L, MYBL2, EIF4H, CRYBB2,
DCLRE1A, TMEM89, JAG2, NELFB, ALX4, NAP1L4P2, GRIN2D, SRP9P1, HOXC9, NPBWR1, PSPHP1, TPX2, GTF2IP5, PFN1, ULBP3, FASN, HNRNPA1P59, PADI3, POLD2P1, KCNH4, RP11-989E6.13, GNAS, FAM201B, VN1R20P, HOXC10,
KLK14, CAPN1, TPI1, RP11-298A10.1, WNT10A, AJUBA, HSPE1P3, GAPDH, YWHAG, VANGL1, TSSK6, H2BW1, EMX1, YBX1, INHA, GJA3, TFAP2C, SLC7A8, CHCHD2, HOXD13, YWHAZP2, FAM53A, TEX19, ELFN2, RP4-641G12.4,
ESPNL, RP11-146E13.5, EIF5A, RP11-603B24.2, ANXA8, ACTL8, RP11-458F8.1, EIF3B, NUTM2F, XRCC6, CLSTN1, RP11-397E7.1, G6PD, MCM7, IQCJ-SCHIP1, BLCAP, NIFKP7, KLK6, CDH3, GOT2, SLC5A4P1, HNRNPA1P8, PDIA3, HDGF, CCT5,
RP4-738P11.4, YBX1P2, CCAR2, KRT5, AL021546.6, DRC10, PLK1, ZNF488, ITGB4, SULF2, RP11-500M8.7, KPNA2, TAS2R38, GABRD, DARS2, SCRN1, RP3-466I7.1, GOLGA8K, VAV2, KDM1A, RPL9P29, ACTR2, RP11-434D2.11, CCDC187, POTEF,
NCAPD2, RP11-293I14.2, AC090945.1, RP11-61N20.3, NUP210, ATP5F1B, BTBD16, RP11-540B6.2, SAPCD2, CHCHD2P8, AC078899.1, SLC3A2, ACTBP11, ARF3, GAPDHP38, ALDOA, SPAG5, PPIAL4C, RP11-571M6.15, SHMT2, BNIP3P11, ATP1A1, RPSAP76, AHCY, MTHFD1,
WNT7B, LDHA, RP11-216L13.21, HTR6, NOP2, ANLN, ITGA6, MTSS2, CCT6A, PRR25, RNF40, ISG15, YWHAB, HMGA1, CTD-3074O7.11, HNRNPA3P10, ANKRD63, HNRNPA1P28, TKT, PCNA, VSX2, GNB2, XRN2, PRPS1P2, FIBCD1,
ALPG, KCNH3, ADGRG1, KLK9, ATOH7, RP11-651P23.4, IMPDH1P6, ANKS6, IRAK1, CTC-308K20.3, VOPP1, PRNP, TAGLN2, RP11-565P22.6, RP11-622C24.1, DOK7, FZD6, SSU72L5, RP11-761N21.2, TPI1P2, GAPDHP65, OAS3, PXN, HNRNPA1P26, FSCN1,
GAPDHP58, KRT8P5, ST13P4, CYB5B, TSSK5P, ANXA2P1, RAVER1, IARS2, PCNPP1, LCA5L, LGALS3BP, DLX3, DHTKD1, ST13P13, HNRNPA3P12, EEF1A1P16, BNC1, SLC25A5, POTEKP, MYOF, EEF1A2, CHD1L, CLDN9, RP11-709P2.1, ZNF572,
RP3-347M6.1, POLR2A, EIF3C, CATSPER2P1, SEC16A, NONO, ENO1, CEP55, NSMF, ST13P3, SF3B3, RP11-34P13.16, LMNA, INCENP, MMP13, RBMXP2, SLC8A2, IRX2-DT, UBQLN4P1, AC096582.9, FASTKD5, UCN2, ZXDA, FBXW11P1, PPIAL4A

Transcription factor: TP73 (tumor protein p73)
